ABalapppaa
Caenorhabditis elegans, Alliance of Genome Resources curated wild-type expression

embryonic cell

Identifier: WBbt:0006703
Parent terms: is a embryonic cell

Genes expressed here (3):
- ceh-10 (Homeobox protein ceh-10): (Nematoda Life Stage, in situ reporter) PMID:22006307
- egl-18 (Putative transcription factor egl-18): (Nematoda Life Stage, in situ reporter) PMID:11532911
- elt-6 (Transcription factor elt-6): (Nematoda Life Stage, in situ reporter) PMID:11532911
